Organism: Homo sapiens
Source: Harmonizome dataset GeneRIF Biological Term Annotations
Set type: biological term
Association: gene-biological term associations from literature-supported statements describing functions of genes
Measurement: association by literature curation

Genes (687):
ABCA1, ABCB1, ABCG1, ABL1, ADRB1, ADRB2, AGL, AIMP2, AKT1, ALCAM, AMER1, AMFR, ANAPC1, ANXA1, ANXA2, AP1G2, APC, APEX1, APOB, APOBEC3G, APP, APPL1, AR, ARF6, ARHGAP35,
ARHGEF6, ARIH2, ARRB1, ARRB2, ARRDC1, ARRDC3, ASB11, ASB3, ATM, ATR, ATXN3, ATXN7L3, AUP1, AURKA, AVPR2, AXIN1, BACE1, BAG3, BAIAP2L1, BAP1, BARD1, BAX, BCL10, BCR, BECN1,
BID, BIRC2, BIRC3, BIRC6, BMI1, BRCA1, BRCA2, BRIP1, BSCL2, BSG, BST2, BTBD6, BTG3, BTRC, CALM1, CALML5, CARD11, CASP2, CASP9, CAV1, CBL, CBLB, CBLC, CBLL1, CCNA2,
CCND1, CCND2, CCNY, CCT2, CD1E, CD36, CD86, CDC20, CDC25A, CDC34, CDC6, CDH1, CDK14, CDK2, CDK5RAP3, CDK9, CDKN1A, CDKN1B, CDKN2A, CDT1, CEBPD, CEBPG, CFLAR, CFTR, CHEK1,
CHEK2, CHUK, CLIP3, COMMD1, COP1, COPS5, COPS8, CRBN, CRYAB, CSF1, CSF1R, CSF2RB, CSF3R, CSNK1G2, CTDP1, CTNNB1, CUL1, CUL3, CUL4A, CUL7, CUL9, CXCL12, CXCR2, CXCR4, CYLD,
CYP2E1, DAPK3, DAXX, DCAF1, DDB1, DDIT3, DDR2, DDRGK1, DERL1, DET1, DIABLO, DIO2, DLG1, DNMT1, DRD2, DROSHA, DTL, DYRK2, E2F1, E2F3, EDNRA, EDNRB, EGF, EGFR, EGLN3,
EGR1, EIF4E, ELAVL1, ELOA, ENDOG, EP300, EP400, EPAS1, EPB41, EPHB1, EPM2A, EPOR, ERBB3, ERC1, ERN1, ESR1, EZH2, FADD, FAF1, FAF2, FANCD2, FBXL2, FBXL20, FBXO31, FBXO32,
FBXO4, FBXO44, FBXO5, FBXO7, FBXW11, FBXW2, FBXW7, FBXW8, FCGR2A, FGFR1, FGFR2, FGFR3, FHL2, FLNB, FN1, FOXO1, FSHR, FYB1, GADD45GIP1, GAPVD1, GCM1, GHR, GJA1, GLI1, GLI2,
GLI3, GNAI2, GNAQ, GNAS, GOPC, GOSR1, GRIN2B, GSK3B, H2AC18, H2AX, H2BC10, H2BC21, H2BC3, H3C2, HAMP, HDAC3, HDAC6, HDAC7, HECTD3, HERC2, HERPUD1, HEXIM1, HFE, HIF1A, HIPK2,
HLA-DRA, HMGCR, HNRNPU, HOTAIR, HOXA10, HSF2, HSP90AA1, HSPA8, HSPA9, HSPB1, HTRA2, HTT, HUWE1, ICAM1, ID2, IFITM3, IFNAR1, IFNB1, IFNG, IFNGR1, IGF1R, IKBKB, IKBKE, IKBKG, IL17A,
IL17F, IL17RA, IL1R1, IL24, IL7R, ING4, INSIG1, INSIG2, INSR, IRAK1, IRAK2, IRAK4, IRF1, IRF3, IRF5, IRF7, ISG15, IST1, ITCH, ITGB4, ITPR1, JAK1, JKAMP, JUN, KAT2A,
KAT2B, KAT5, KAT7, KCNH2, KCNJ1, KDR, KEAP1, KIF23, KIT, KITLG, KLF10, KLF2, KLF4, KLF5, KLHL20, KRAS, L1CAM, LAT, LCK, LCP2, LDLR, LNX1, LOC643387, LRIG1, LRSAM1,
MAD2L1BP, MAD2L2, MAGEA3, MAGEA6, MAGEL2, MAL, MALT1, MAP2K1, MAP3K1, MAP3K11, MAP3K14, MAP3K5, MAP3K7, MAP4K5, MAP9, MAPK1, MAPK14, MAPK3, MAPK8, MAPK8IP1, MARCHF2, MARCHF5, MARCHF6, MARCHF8, MARCHF9,
MAVS, MCL1, MDC1, MDM2, MDM4, MECP2, MET, MEX3C, MFN1, MFN2, MGRN1, MID1, MKRN1, MSR1, MSX1, MTDH, MTOR, MUC1, MUL1, MVP, MYC, MYCBP2, MYCN, MYD88, MYLIP,
MYOD1, NANOG, NBN, NCAM1, NCOA3, NEDD4, NEDD4L, NEDD8, NEFL, NF1, NFE2, NFE2L1, NFE2L2, NFKB1, NFKB2, NFKBIA, NFX1, NGFR, NHLRC1, NKX3-1, NLRP3, NME2, NMRAL1, NOS1, NOS2,
NOTCH1, NR0B2, NR1H3, NR1I2, NR2C2, NR4A1, NR4A2, NR4A3, NUMB, OS9, OTUB1, OTUB2, OTUD7B, PALB2, PARVB, PAXIP1, PCNA, PCNP, PCSK9, PDCD6IP, PDE4D, PDGFRA, PDGFRB, PDHB, PDLIM2,
PDLIM7, PDX1, PEX5, PIAS1, PICK1, PIK3C3, PIK3CG, PIN1, PINK1, PJA1, PKN1, PLAUR, PLCG1, POLD4, POLH, POLI, POLK, POLR2A, POU5F1, PPARG, PPP1R3C, PRKAA1, PRKAB1, PRKCA, PRKD2,
PRKN, PRLR, PSEN1, PSMC3, PSMD10, PSMD14, PSMD4, PTEN, PTGER1, PTGS1, PTGS2, PTH1R, PTK2, PTPN1, PXK, RAC1, RACK1, RAD18, RAD23A, RAD51, RAF1, RANBP2, RANBP9, RAPGEF2, RASSF6,
RB1, RBBP6, RBCK1, RBX1, RCAN1, RCHY1, RELA, REST, REV1, RGS4, RHOA, RIC8A, RIC8B, RICTOR, RIGI, RING1, RIPK1, RNF111, RNF115, RNF125, RNF139, RNF146, RNF168, RNF2, RNF20,
RNF216, RNF4, RNF41, RNF5, RNF7, RNF8, ROBO1, ROCK2, RPL11, RPL23, RPL29, RPL30, RPL5, RPS6KA3, RPS6KB1, RUNX1, RUNX2, RUNX3, RYBP, SAMHD1, SCNN1A, SCNN1B, SCNN1D, SCNN1G, SDC4,
SENP2, SENP3, SEPTIN9, SERPINA1, SERTAD1, SGK1, SH3KBP1, SH3RF1, SHOC2, SIAH1, SIRT1, SIRT2, SIRT6, SIVA1, SKI, SKIL, SKP2, SLBP, SLC11A2, SLC12A2, SLC22A6, SLC40A1, SLC5A7, SLC6A3, SLC6A5,
SLC7A1, SMAD1, SMAD3, SMAD5, SMAD7, SMARCC1, SMARCD2, SMARCE1, SMO, SMURF1, SMURF2, SNAI1, SNCA, SNCAIP, SOCS1, SOCS3, SOCS6, SOD1, SOD2, SORBS2, SP100, SPART, SPOP, SPRED2, SPRN,
SPRY2, SPTA1, SQSTM1, SRC, SREBF1, SRSF2, SSBP1, ST13, STAMBP, STAT1, STAT2, STAT3, STING1, STK36, STRAP, STUB1, STX6, SUGT1, SUMO1, SYVN1, TAL1, TARDBP, TBC1D3, TBX21, TERF1,
TERF2, TERT, TFRC, TGFB1, TGIF1, TGM2, TICAM1, TLR2, TLR3, TLR4, TLR9, TNF, TNFAIP3, TNFRSF1A, TNFRSF1B, TNK2, TNKS, TNRC6A, TOP2A, TP53, TP53BP1, TRA, TRAF2, TRAF3, TRAF3IP2,
TRAF4, TRAF6, TRAF7, TRIB2, TRIB3, TRIM17, TRIM21, TRIM25, TRIM27, TRIM32, TRIM33, TRIM4, TRIM44, TRIM50, TRIM59, TRIM65, TRIM72, TRIOBP, TRIP12, TRPC4AP, TRPV4, TRRAP, TSG101, TUBB4A, TXN,
TYK2, UBB, UBC, UBE2A, UBE2B, UBE2D1, UBE2D2, UBE2D3, UBE2E1, UBE2G2, UBE2I, UBE2L3, UBE2N, UBE2V2, UBE2W, UBE3B, UBE3C, UBE4A, UBQLN1, UBQLN4, UBR5, UBXN1, UBXN6, UCHL1, UFD1,
UHRF1, UHRF2, USE1, USP11, USP22, USP24, USP25, USP26, USP3, USP4, USP40, USP44, USP6, USP7, USP8, UVSSA, UXT, VCP, VEGFA, VHL, VIPAS39, VPS33B, WNK4, WNT5A, WRNIP1,
WWP1, WWP2, XIAP, XPA, YAP1, YWHAE, YY1, ZBTB16, ZBTB17, ZFP91, ZHX1, ZMYND11

Gene set: ubiquitination
